# C1q Deficiency 2

Organism: Rattus norvegicus
Source: Rat Genome Database disease ontology annotations
Evidence codes: ISO sequence orthology

A C1q deficiency caused by homozygous mutation in the C1QB gene on chromosome 1p36.

Genes annotated directly (1):
- C1qb (complement C1q B chain): ISO from OMIM; ISO from ClinVar PMID:21930969

Identifier: DOID:9006341
Synonyms: C1QB-RELATED CONDITION; C1QD2
Parent terms: is a C1q Deficiency
